condensed chromosome
Rattus norvegicus, Gene Ontology annotations

A highly compacted molecule of DNA and associated proteins resulting in a cytologically distinct structure.

Identifier: GO:0000793
Parent terms: is a chromosome
Child terms with annotated genes: condensed chromosome, centromeric region (159); condensed nuclear chromosome (108); Smc5-Smc6 complex (7)
Aspect: cellular component
Evidence codes: IBA biological aspect of ancestor; IDA direct assay; IEA electronic annotation; ISO sequence orthology; ISS sequence or structural similarity

Genes annotated directly (14):
- Smc2 (structural maintenance of chromosomes 2): is active in, IBA | located in, IEA; ISO
- Hmgb2 (high mobility group box 2): located in, ISS; ISO
- Hmbs (hydroxymethylbilane synthase): located in, IDA PMID:12917623
- Esrrb (estrogen-related receptor beta): located in, ISS; ISO
- Fancd2 (FA complementation group D2): is active in, IBA | located in, ISO
- Hmgb2l1 (high mobility group box 2-like 1): located in, ISS; ISO
- Cdca2 (cell division cycle associated 2): is active in, IBA
- Ncapg (non-SMC condensin I complex, subunit G): is active in, IBA | located in, IEA; ISO
- Nek2 (NIMA-related kinase 2): located in, IEA
- Banf2 (BANF family member 2): is active in, IBA
- Tuba1a (tubulin, alpha 1A): is active in, ISO
- Mki67 (marker of proliferation Ki-67): is active in, IBA; ISO | located in, ISO
- Gtf2b (general transcription factor IIB): is active in, IEA; ISO
- Banf1 (barrier to autointegration nuclear assembly factor 1): is active in, IBA; IEA; ISO | located in, IDA PMID:10393804

Genes annotated directly: located in, ISO (20):
Aurkc, Brca1, Cdk2, Champ1, Ctcf, Hmgb1, Hmgb2l2, L3mbtl1, Lig4, Mlh1, Mlh3, Ncapd3, Ncaph2, Pam, Pes1, Rad51, Rpa1, Setmar, Sycp3, Top2a

Genes annotated directly: located in, IEA; ISO (9):
- Akap8 (A-kinase anchoring protein 8)
- Baz1b (bromodomain adjacent to zinc finger domain, 1B)
- Macroh2a1 (macroH2A.1 histone)
- Msh4 (mutS homolog 4)
- Ncapd2 (non-SMC condensin I complex, subunit D2)
- Rec8 (REC8 meiotic recombination protein)
- Rif1 (replication timing regulatory factor 1)
- Smarca5 (SNF2 related chromatin remodeling ATPase 5)
- Top3b (DNA topoisomerase III beta)

Shown not to apply (2):
- Xrcc4 (X-ray repair cross complementing 4): located in, ISO
- Nanog (Nanog homeobox): located in, ISO

Further genes annotated to more specific terms (244):
3830403N18Rikl, Add3, Ago3, Ahctf1, Anapc16, Apc, Atrx, Aurka, Aurkb, Birc5, Blm, Bod1, Brca2, Brd4, Bub1, Bub1b, Bub3, Cbx3, Cbx5, Ccnb1, Ccnb1ip1, Cdc20, Cdt1, Cdx2, Cebpb,
Cenpa, Cenpb, Cenpc, Cenpe, Cenpf, Cenph, Cenpi, Cenpk, Cenpl, Cenpm, Cenpn, Cenpo, Cenpp, Cenpq, Cenpt, Cenpu, Cenpv, Cenpw, Cenpwl1, Cenpx, Chek1, Chmp1a, Chmp1b, Chmp2a, Chmp2b,
Chmp3, Chmp4b, Chmp4c, Chmp5, Chmp6, Chmp7, Ckap5, Clasp1, Clasp2, Crebbp, Dctn1, Dctn2, Dctn4, Dmc1, Dnmt3l, Dsn1, Dync1i1, Dync1li1, Dync1li2, Dynll1, Dynlt3, Eid3, Fam9b, Fbxo28, Fbxw11,
Firrm, Fkbp6, Gpatch11, H1f6, H2ac1, H2ac10, H2ac12, H2ac18, H2ac20, H2ac21, H2ac23, H2ac25, H2ac4, H2aj, H2ax, H3f3a, H3f3al3, H3f3b, H3f3bl2, Hist1h2ac, Hist1h2af, Hist1h2ah, Hist1h2ai, hist1h2ail2, Hist1h2al1,
Hist1h2an, Hist2h2aa2, Hjurp, Hnrnpu, Hormad1, Hormad2, Hsf1, Hspa2, Hus1, Iho1, Incenp, Itgb3bp, Kash5, Kat2b, Kat5, Kat8, Kif18a, Kif2c, Kifap3, Kmt5b, Kmt5c, Knl1, Knstrn, Kntc1, Lig3,
LOC100910554, LOC100911047, LOC134484028, LOC134484030, Lrpprc, Lrwd1, Mad1l1, Mad2l1, Meaf6, Mei4, Meikin, Mis12, Mre11, Msh5, Mtbp, Mtcl1, Ncapg2, Ncaph, Ndc80, Nde1, Ndel1, Nifk, Nol6, Nsl1, Nsmce1,
Nsmce2, Nsmce3, Nsmce4a, Nuf2, Nup107, Nup133, Nup160, Nup37, Nup43, Nup85, Nup98, Orc2, P3h4, Pafah1b1, Pbrm1, Phf2, Pinx1, Plk1, Plk2, Plk3, Pmf1, Ppp1r12a, Prpf4b, Psen1, Psen2,
Psmc3ip, Rad1, Rad21, Rad21l1, Rad50, Rad9a, Rad9b, Rangap1, Rassf2, Rcc1, Rnf212, Rnf212b, Rrs1, Rsph1, Sec13, Seh1l, Sgo1, Sgo2, Shoc1, Sin3a, Six6os1, Ska1, Ska2, Ska2l1, Ska3,
Smc1a, Smc1b, Smc3, Smc4, Smc5, Smc6, Spag5, Spc24, Spc25, Spdl1, Spout1, Ss18l1, Stag3, Sugt1, Sun2, Syce1, Syce1l, Syce2, Syce3, Sycp1, Sycp2, Sycp2l, Sycp3l2, Syn1, Tex11,
Tex12, Tex14, Topbp1, Tp53bp1, Tpr, Trappc12, Ttk, Ttn, Tubg1, Ube2m, Wapl, Xlr3a, Xlr4a, Xpo1, Zfp207, Zfp276, Zw10, Zwilch, Zwint
